HSF3 (AT5G16820) (part 1 of 3)
Arabidopsis thaliana, AGRIS AtRegNet

DAP-seq targets, PMID 27203113 (6689):
2-Cys Prx B, 3xHMG-box1, 3xHMG-box2, 5PTase12, A/N-InvA, A/N-InvC, A7, AAC3, AAE1, AAE15, AAE16, AAE17, AAE18, AAE2, AAO2, AAP4, AAP8, AAPT2, ABA1, ABC1, ABCA11, ABCA12, ABCA5, ABCA9, ABCB19,
ABCB20, ABCB21, ABCB28, ABCB29, ABCC1, ABCC10, ABCC13, ABCC14, ABCC2, ABCC4, ABCC5, ABCC8, ABCF5, ABCG1, ABCG12, ABCG14, ABCG16, ABCG2, ABCG21, ABCG26, ABCG30, ABCG31, ABCG39, ABCG41, ABCG6,
ABCG8, ABCI10, ABCI18, ABCI7, ABCI9, ABH1, ABI1, ABI2, ABI4, ABP1, ACA.l, ACA1, ACA2, ACA5, ACA8, ACBP1, ACBP5, ACC2, ACD6, ACHT4, ACI1, ACO2, ACO3, ACOS5, ACR10,
ACR5, ACS11, ACS2, ACS6, ACS7, ACT11, ACT2, ACT7, ACT9, ADF4, ADF5, ADG1, ADH1, ADK1, ADR1-L2, ADT5, AER, AFB4, AFH1, AFH14, AFP2, AFR, AGD13, AGD6, AGD8,
AGF1, AGL15, AGL20, AGL24, AGL31, AGL41, AGL44, AGL55, AGL61, AGL62, AGL67, AGL78, AGL8, AGL80, AGL94, AGL96, AGL97, AGO1, AGO2, AGO6, AGP12, AGP15, AGP18, AGP19, AGP20,
AGP21, AGP27, AGP41, AGT2, AHA10, AHG1, AHL18, AIG2, AIR3, AIR9, AKR2, AKR4C11, ALA1, AlaAT1, ALDH12A1, ALDH3I1, ALDH5F1, ALF5, ALIS5, ALMT12, ALMT6, ALMT9, ALPHA DOX2, ALPHA-VPE, ALY3,
AME3, AMK2, AMSH1, AMT1;2, AMY1, AMY3, ANL2, ANNAT3, ANT, AO1, AOC4, AOP1, AOX1D, AP19, APD1, APG12B, APG8A, APK2A, APM1, APP1, APR3, APRR8, APS2, APT5, APX1,
APX2, APX3, APY1, AR192, AR781, ARABIDILLO-1, ARABIDILLO-2, ARASP, ARC3, ARCK1, ARD1, ARF1, ARF10, ARF13, ARF20, ARF8, ARFA1E, ARFA1F, ARFB1A, ARG1, ARGOS, ARI1, ARI14, ARI15, ARI2,
ARIA, ARK2, ARO1, ARO2, ARO3, ARO4, ARP6, ARP7, ARR4, ARV1, ASA1, ASE1, ASE2, ASG1, ASG4, ASHR2, ASN2, ASP1, ASPG1, AST91, ASY1, AT-HF, AT-HSFA7B, AT-HSFB2B, AT-IE,
AT1G01115, AT1G01225, AT1G01240, AT1G01270, AT1G01320, AT1G01450, AT1G01830, AT1G01910, AT1G01980, AT1G02020, AT1G02260, AT1G02270, AT1G02290, AT1G02420, AT1G02660, AT1G02700, AT1G02750, AT1G02813, AT1G02890, AT1G02952, AT1G02990, AT1G03070, AT1G03140, AT1G03150, AT1G03260,
AT1G03280, AT1G03290, AT1G03457, AT1G03560, AT1G03580, AT1G03650, AT1G03820, AT1G03935, AT1G04000, AT1G04150, AT1G04210, AT1G04390, AT1G04445, AT1G04457, AT1G04470, AT1G04570, AT1G04645, AT1G04650, AT1G04684, AT1G04700, AT1G04778, AT1G04780, AT1G04790, AT1G04890, AT1G04900,
AT1G05085, AT1G05140, AT1G05170, AT1G05220, AT1G05280, AT1G05330, AT1G05430, AT1G05440, AT1G05562, AT1G05640, AT1G05700, AT1G05785, AT1G05840, AT1G05870, AT1G05894, AT1G05920, AT1G05925, AT1G05950, AT1G06002, AT1G06030, AT1G06070, AT1G06149, AT1G06250, AT1G06320, AT1G06420,
AT1G06440, AT1G06500, AT1G06560, AT1G06590, AT1G06640, AT1G06645, AT1G06710, AT1G06720, AT1G06750, AT1G06760, AT1G06810, AT1G06923, AT1G07020, AT1G07190, AT1G07220, AT1G07330, AT1G07400, AT1G07500, AT1G07580, AT1G07820, AT1G07840, AT1G07850, AT1G08040, AT1G08050, AT1G08120,
AT1G08125, AT1G08210, AT1G08410, AT1G08610, AT1G08845, AT1G08890, AT1G08900, AT1G08910, AT1G08940, AT1G09050, AT1G09060, AT1G09160, AT1G09220, AT1G09230, AT1G09320, AT1G09421, AT1G09500, AT1G09575, AT1G09640, AT1G09690, AT1G09740, AT1G09812, AT1G09870, AT1G09880, AT1G09900,
AT1G09910, AT1G09935, AT1G09980, AT1G09995, AT1G10040, AT1G10050, AT1G10090, AT1G10140, AT1G10150, AT1G10220, AT1G10320, AT1G10380, AT1G10385, AT1G10417, AT1G10490, AT1G10580, AT1G10610, AT1G10717, AT1G10750, AT1G10880, AT1G11060, AT1G11070, AT1G11090, AT1G11100, AT1G11110,
AT1G11150, AT1G11200, AT1G11300, AT1G11320, AT1G11330, AT1G11540, AT1G11660, AT1G11710, AT1G11730, AT1G11880, AT1G11990, AT1G12150, AT1G12211, AT1G12320, AT1G12330, AT1G12380, AT1G12411, AT1G12450, AT1G12540, AT1G12775, AT1G12790, AT1G12800, AT1G12845, AT1G12850, AT1G12870,
AT1G12930, AT1G12990, AT1G13010, AT1G13160, AT1G13195, AT1G13200, AT1G13230, AT1G13310, AT1G13340, AT1G13350, AT1G13360, AT1G13610, AT1G13640, AT1G13820, AT1G13850, AT1G13970, AT1G13990, AT1G14060, AT1G14120, AT1G14200, AT1G14230, AT1G14250, AT1G14310, AT1G14390, AT1G14580,
AT1G14590, AT1G14600, AT1G14688, AT1G14910, AT1G14940, AT1G14990, AT1G15002, AT1G15090, AT1G15200, AT1G15260, AT1G15290, AT1G15320, AT1G15410, AT1G15430, AT1G15490, AT1G15610, AT1G15630, AT1G15730, AT1G15760, AT1G15772, AT1G15930, AT1G15970, AT1G16040, AT1G16210, AT1G16230,
AT1G16270, AT1G16290, AT1G16360, AT1G16635, AT1G16700, AT1G16740, AT1G16790, AT1G16840, AT1G17230, AT1G17495, AT1G17520, AT1G17630, AT1G17640, AT1G17820, AT1G17970, AT1G18060, AT1G18170, AT1G18265, AT1G18270, AT1G18420, AT1G18460, AT1G18550, AT1G18700, AT1G18871, AT1G18900,
AT1G18910, AT1G18990, AT1G19020, AT1G19025, AT1G19030, AT1G19040, AT1G19110, AT1G19115, AT1G19170, AT1G19210, AT1G19230, AT1G19290, AT1G19400, AT1G19560, AT1G19660, AT1G19715, AT1G19835, AT1G20030, AT1G20150, AT1G20180, AT1G20220, AT1G20230, AT1G20280, AT1G20310, AT1G20380,
AT1G20405, AT1G20430, AT1G20460, AT1G20530, AT1G20550, AT1G20640, AT1G20680, AT1G20730, AT1G20740, AT1G20810, AT1G20816, AT1G20820, AT1G20823, AT1G20870, AT1G20910, AT1G20920, AT1G20925, AT1G21010, AT1G21050, AT1G21260, AT1G21280, AT1G21330, AT1G21350, AT1G21370, AT1G21400,
AT1G21470, AT1G21475, AT1G21510, AT1G21529, AT1G21540, AT1G21550, AT1G21560, AT1G21580, AT1G21590, AT1G21651, AT1G21660, AT1G21670, AT1G21722, AT1G21730, AT1G21738, AT1G21770, AT1G21930, AT1G22040, AT1G22060, AT1G22110, AT1G22180, AT1G22190, AT1G22420, AT1G22510, AT1G22570,
AT1G22610, AT1G22700, AT1G22767, AT1G22830, AT1G22910, AT1G22930, AT1G22950, AT1G22960, AT1G22970, AT1G23030, AT1G23037, AT1G23160, AT1G23180, AT1G23200, AT1G23270, AT1G23390, AT1G23510, AT1G23520, AT1G23530, AT1G23560, AT1G23620, AT1G23660, AT1G23700, AT1G23790, AT1G23810,
AT1G23910, AT1G23940, AT1G24030, AT1G24040, AT1G24130, AT1G24140, AT1G24148, AT1G24160, AT1G24212, AT1G24220, AT1G24250, AT1G24265, AT1G24267, AT1G24420, AT1G24430, AT1G24580, AT1G24650, AT1G24733, AT1G25320, AT1G25460, AT1G25530, AT1G25570, AT1G26090, AT1G26130, AT1G26140,
AT1G26160, AT1G26200, AT1G26270, AT1G26290, AT1G26300, AT1G26370, AT1G26510, AT1G26590, AT1G26660, AT1G26680, AT1G26690, AT1G26750, AT1G26800, AT1G26900, AT1G26921, AT1G27040, AT1G27090, AT1G27100, AT1G27110, AT1G27150, AT1G27180, AT1G27190, AT1G27300, AT1G27470, AT1G27570,
AT1G27580, AT1G27610, AT1G27660, AT1G27690, AT1G27700, AT1G27850, AT1G27900, AT1G27921, AT1G28090, AT1G28190, AT1G28307, AT1G28350, AT1G28510, AT1G28530, AT1G28610, AT1G29000, AT1G29025, AT1G29030, AT1G29070, AT1G29080, AT1G29090, AT1G29160, AT1G29220, AT1G29310, AT1G29470,
AT1G29475, AT1G29480, AT1G29600, AT1G29650, AT1G29660, AT1G29730, AT1G29740, AT1G29820, AT1G29960, AT1G30070, AT1G30080, AT1G30090, AT1G30150, AT1G30180, AT1G30190, AT1G30200, AT1G30240, AT1G30290, AT1G30300, AT1G30320, AT1G30430, AT1G30440, AT1G30455, AT1G30475, AT1G30640,
AT1G30680, AT1G30710, AT1G30740, AT1G30760, AT1G30790, AT1G30800, AT1G30820, AT1G30890, AT1G30940, AT1G30960, AT1G31050, AT1G31130, AT1G31220, AT1G31270, AT1G31335, AT1G31370, AT1G31450, AT1G31485, AT1G31920, AT1G31935, AT1G32040, AT1G32140, AT1G32280, AT1G32375, AT1G32415,
AT1G32585, AT1G32630, AT1G32670, AT1G32700, AT1G32730, AT1G32740, AT1G32820, AT1G32890, AT1G32920, AT1G32930, AT1G32950, AT1G32975, AT1G33110, AT1G33180, AT1G33230, AT1G33340, AT1G33360, AT1G33415, AT1G33420, AT1G33430, AT1G33500, AT1G33530, AT1G33590, AT1G33600, AT1G33660,
AT1G33680, AT1G33770, AT1G33811, AT1G33820, AT1G33830, AT1G33930, AT1G34044, AT1G34200, AT1G34220, AT1G34420, AT1G34440, AT1G34510, AT1G34545, AT1G34575, AT1G35120, AT1G35320, AT1G35330, AT1G35333, AT1G35340, AT1G35375, AT1G35410, AT1G35435, AT1G35510, AT1G35513, AT1G35537,
AT1G35612, AT1G35630, AT1G35660, AT1G35710, AT1G35820, AT1G35890, AT1G35980, AT1G35995, AT1G36060, AT1G36070, AT1G36185, AT1G36210, AT1G36230, AT1G36395, AT1G36495, AT1G36520, AT1G36740, AT1G36790, AT1G36795, AT1G36925, AT1G36980, AT1G37020, AT1G37035, AT1G37060, AT1G37275,
AT1G37999, AT1G40101, AT1G41750, AT1G41790, AT1G41820, AT1G41827, AT1G41930, AT1G42090, AT1G42130, AT1G42150, AT1G42160, AT1G42320, AT1G42350, AT1G42375, AT1G42377, AT1G42480, AT1G42530, AT1G42590, AT1G43010, AT1G43030, AT1G43070, AT1G43150, AT1G43180, AT1G43387, AT1G43415,
AT1G43575, AT1G43600, AT1G43630, AT1G43781, AT1G43785, AT1G43883, AT1G44020, AT1G44050, AT1G44094, AT1G44125, AT1G44180, AT1G44414, AT1G44608, AT1G44790, AT1G44820, AT1G44940, AT1G44960, AT1G45170, AT1G45230, AT1G45231, AT1G45242, AT1G45403, AT1G45545, AT1G45688, AT1G46552,
AT1G47340, AT1G47480, AT1G47570, AT1G47900, AT1G48060, AT1G48080, AT1G48090, AT1G48190, AT1G48220, AT1G48268, AT1G48280, AT1G48360, AT1G48490, AT1G48530, AT1G48540, AT1G48570, AT1G48610, AT1G48730, AT1G48750, AT1G48780, AT1G48830, AT1G48840, AT1G48860, AT1G48970, AT1G49032,
AT1G49060, AT1G49210, AT1G49245, AT1G49250, AT1G49360, AT1G49450, AT1G49520, AT1G49560, AT1G49730, AT1G49790, AT1G49938, AT1G50020, AT1G50130, AT1G50140, AT1G50270, AT1G50280, AT1G50390, AT1G50470, AT1G50580, AT1G50630, AT1G50732, AT1G50780, AT1G50880, AT1G50920, AT1G50930,
AT1G50980, AT1G51020, AT1G51055, AT1G51320, AT1G51340, AT1G51530, AT1G51538, AT1G51570, AT1G51650, AT1G51805, AT1G51850, AT1G51860, AT1G51910, AT1G51970, AT1G51980, AT1G52060, AT1G52120, AT1G52325, AT1G52343, AT1G52370, AT1G52420, AT1G52430, AT1G52470, AT1G52560, AT1G52610,
AT1G52620, AT1G52630, AT1G52696, AT1G52710, AT1G52750, AT1G52790, AT1G52810, AT1G52825, AT1G52870, AT1G53180, AT1G53200, AT1G53350, AT1G53370, AT1G53430, AT1G53450, AT1G53540, AT1G53710, AT1G53770, AT1G53820, AT1G54050, AT1G54200, AT1G54500, AT1G54530, AT1G54620, AT1G54923,
AT1G54926, AT1G55200, AT1G55280, AT1G55290, AT1G55340, AT1G55365, AT1G55450, AT1G55460, AT1G55530, AT1G55546, AT1G55615, AT1G55800, AT1G55840, AT1G55915, AT1G55930, AT1G55950, AT1G55980, AT1G56020, AT1G56040, AT1G56150, AT1G56350, AT1G56380, AT1G56415, AT1G56423, AT1G56520,
AT1G56620, AT1G56660, AT1G56700, AT1G57650, AT1G57730, AT1G57765, AT1G57810, AT1G57860, AT1G58090, AT1G58110, AT1G58170, AT1G58235, AT1G58410, AT1G59550, AT1G59725, AT1G59740, AT1G59800, AT1G59850, AT1G59860, AT1G59910, AT1G60060, AT1G60070, AT1G60160, AT1G60180, AT1G60200,
AT1G60240, AT1G60360, AT1G60590, AT1G60700, AT1G61095, AT1G61097, AT1G61190, AT1G61255, AT1G61260, AT1G61575, AT1G61600, AT1G61740, AT1G61770, AT1G61840, AT1G61850, AT1G61890, AT1G61980, AT1G62010, AT1G62050, AT1G62085, AT1G62290, AT1G62305, AT1G62420, AT1G62510, AT1G62660,
AT1G62760, AT1G62835, AT1G62850, AT1G62950, AT1G62970, AT1G62981, AT1G63010, AT1G63100, AT1G63210, AT1G63240, AT1G63250, AT1G63350, AT1G63360, AT1G63410, AT1G63430, AT1G63510, AT1G63660, AT1G63740, AT1G63840, AT1G64050, AT1G64065, AT1G64190, AT1G64250, AT1G64255, AT1G64260,
AT1G64270, AT1G64300, AT1G64340, AT1G64385, AT1G64450, AT1G64460, AT1G64490, AT1G64510, AT1G64530, AT1G64560, AT1G64572, AT1G64600, AT1G64870, AT1G64910, AT1G65010, AT1G65110, AT1G65120, AT1G65130, AT1G65140, AT1G65150, AT1G65180, AT1G65190, AT1G65200, AT1G65230, AT1G65250,
AT1G65280, AT1G65560, AT1G65642, AT1G65820, AT1G65875, AT1G66010, AT1G66060, AT1G66080, AT1G66245, AT1G66250, AT1G66260, AT1G66310, AT1G66510, AT1G66553, AT1G66610, AT1G66630, AT1G66650, AT1G66660, AT1G66830, AT1G66910, AT1G66930, AT1G66940, AT1G67000, AT1G67035, AT1G67120,
AT1G67160, AT1G67250, AT1G67300, AT1G67310, AT1G67350, AT1G67360, AT1G67460, AT1G67520, AT1G67540, AT1G67590, AT1G67626, AT1G67680, AT1G67720, AT1G67792, AT1G67856, AT1G67920, AT1G67930, AT1G68040, AT1G68180, AT1G68230, AT1G68250, AT1G68260, AT1G68280, AT1G68300, AT1G68330,
AT1G68400, AT1G68410, AT1G68490, AT1G68630, AT1G68700, AT1G68710, AT1G68780, AT1G68810, AT1G68930, AT1G68980, AT1G69030, AT1G69060, AT1G69160, AT1G69250, AT1G69340, AT1G69350, AT1G69360, AT1G69420, AT1G69430, AT1G69460, AT1G69480, AT1G69570, AT1G69630, AT1G69660, AT1G69860,
AT1G70180, AT1G70185, AT1G70200, AT1G70209, AT1G70518, AT1G70590, AT1G70620, AT1G70750, AT1G70780, AT1G70782, AT1G70950, AT1G71000, AT1G71070, AT1G71460, AT1G71710, AT1G71810, AT1G71950, AT1G72010, AT1G72020, AT1G72100, AT1G72140, AT1G72175, AT1G72180, AT1G72250, AT1G72340,
AT1G72420, AT1G72430, AT1G72490, AT1G72510, AT1G72540, AT1G72660, AT1G72740, AT1G72760, AT1G72810, AT1G72840, AT1G72860, AT1G72880, AT1G72960, AT1G73020, AT1G73040, AT1G73090, AT1G73210, AT1G73320, AT1G73380, AT1G73390, AT1G73460, AT1G73480, AT1G73750, AT1G73850, AT1G73950,
AT1G73970, AT1G73980, AT1G74120, AT1G74240, AT1G74250, AT1G74390, AT1G74450, AT1G74453, AT1G74510, AT1G74530, AT1G74580, AT1G74800, AT1G74875, AT1G75000, AT1G75190, AT1G75420, AT1G75560, AT1G75760, AT1G75980, AT1G76170, AT1G76190, AT1G76240, AT1G76280, AT1G76350, AT1G76360,
AT1G76370, AT1G76470, AT1G76630, AT1G76640, AT1G76670, AT1G76740, AT1G76810, AT1G76840, AT1G76878, AT1G76940, AT1G77095, AT1G77145, AT1G77160, AT1G77250, AT1G77290, AT1G77350, AT1G77460, AT1G77520, AT1G77530, AT1G77550, AT1G77570, AT1G77600, AT1G77670, AT1G77680, AT1G77700,
AT1G77800, AT1G77910, AT1G77932, AT1G78010, AT1G78140, AT1G78150, AT1G78190, AT1G78210, AT1G78330, AT1G78450, AT1G78560, AT1G78640, AT1G78800, AT1G79020, AT1G79060, AT1G79120, AT1G79130, AT1G79190, AT1G79245, AT1G79390, AT1G79420, AT1G79520, AT1G79570, AT1G79640, AT1G79720,
AT1G79740, AT1G79870, AT1G79890, AT1G79950, AT1G80230, AT1G80450, AT1G80470, AT1G80520, AT1G80780, AT1G80810, AT1G80870, AT1G80880, AT1G80960, AT2G01023, AT2G01360, AT2G01400, AT2G01510, AT2G01550, AT2G01600, AT2G01680, AT2G01710, AT2G01740, AT2G01755, AT2G01810, AT2G01900,
AT2G02050, AT2G02160, AT2G02330, AT2G02750, AT2G02770, AT2G02780, AT2G02795, AT2G02880, AT2G02890, AT2G03130, AT2G03140, AT2G03240, AT2G03260, AT2G03360, AT2G03370, AT2G03390, AT2G03470, AT2G03550, AT2G03565, AT2G03610, AT2G03667, AT2G03690, AT2G03740, AT2G03770, AT2G03935,
AT2G03955, AT2G04046, AT2G04080, AT2G04120, AT2G04135, AT2G04170, AT2G04220, AT2G04230, AT2G04290, AT2G04305, AT2G04380, AT2G04410, AT2G04490, AT2G04520, AT2G04580, AT2G04700, AT2G04740, AT2G04790, AT2G04795, AT2G04840, AT2G04850, AT2G05030, AT2G05300, AT2G05310, AT2G05330,
AT2G05340, AT2G05350, AT2G05360, AT2G05390, AT2G05400, AT2G05500, AT2G05550, AT2G05600, AT2G05610, AT2G05645, AT2G05720, AT2G05810, AT2G05830, AT2G05920, AT2G05980, AT2G06000, AT2G06060, AT2G06170, AT2G06230, AT2G06270, AT2G06460, AT2G06822, AT2G06830, AT2G06840, AT2G06845,
AT2G06880, AT2G06902, AT2G06914, AT2G06930, AT2G06960, AT2G07030, AT2G07070, AT2G07170, AT2G07180, AT2G07220, AT2G07310, AT2G07360, AT2G07365, AT2G07420, AT2G07510, AT2G07521, AT2G07530, AT2G07540, AT2G07550, AT2G07650, AT2G07704, AT2G07788, AT2G07791, AT2G09820, AT2G09956,
AT2G10030, AT2G10090, AT2G10256, AT2G10450, AT2G10537, AT2G10589, AT2G10605, AT2G10660, AT2G10670, AT2G10735, AT2G11140, AT2G11170, AT2G11180, AT2G11190, AT2G11235, AT2G11290, AT2G11600, AT2G11800, AT2G11830, AT2G12025, AT2G12330, AT2G12380, AT2G12385, AT2G12408, AT2G12410,
AT2G12557, AT2G12870, AT2G12970, AT2G13040, AT2G13116, AT2G13190, AT2G13273, AT2G13280, AT2G13300, AT2G13363, AT2G13630, AT2G13920, AT2G13970, AT2G14020, AT2G14070, AT2G14110, AT2G14160, AT2G14200, AT2G14220, AT2G14288, AT2G14370, AT2G14415, AT2G14420, AT2G14440, AT2G14460,
AT2G14690, AT2G14692, AT2G14700, AT2G14793, AT2G14796, AT2G14880, AT2G14900, AT2G15017, AT2G15260, AT2G15270, AT2G15292, AT2G15300, AT2G15327, AT2G15560, AT2G15580, AT2G15765, AT2G15800, AT2G15840, AT2G15900, AT2G15910, AT2G15950, AT2G15960, AT2G16210, AT2G16245, AT2G16385,
AT2G16460, AT2G16760, AT2G16840, AT2G16860, AT2G16870, AT2G16890, AT2G16895, AT2G16940, AT2G16955, AT2G17000, AT2G17030, AT2G17036, AT2G17050, AT2G17060, AT2G17140, AT2G17150, AT2G17320, AT2G17340, AT2G17442, AT2G17490, AT2G17600, AT2G17650, AT2G17680, AT2G17785, AT2G17930,
AT2G17972, AT2G18180, AT2G18190, AT2G18220, AT2G18720, AT2G18780, AT2G18820, AT2G18840, AT2G18900, AT2G18940, AT2G18970, AT2G19120, AT2G19130, AT2G19160, AT2G19180, AT2G19230, AT2G19260, AT2G19270, AT2G19310, AT2G19390, AT2G19550, AT2G19572, AT2G19650, AT2G19870, AT2G19890,
AT2G19910, AT2G19920, AT2G20010, AT2G20030, AT2G20080, AT2G20100, AT2G20110, AT2G20142, AT2G20280, AT2G20298, AT2G20350, AT2G20362, AT2G20480, AT2G20550, AT2G20560, AT2G20650, AT2G20720, AT2G20820, AT2G20940, AT2G20970, AT2G21090, AT2G21100, AT2G21130, AT2G21250, AT2G21310,
AT2G21510, AT2G21530, AT2G21550, AT2G21690, AT2G21810, AT2G21860, AT2G21980, AT2G21990, AT2G22100, AT2G22110, AT2G22425, AT2G22520, AT2G22590, AT2G22650, AT2G22660, AT2G22690, AT2G23090, AT2G23160, AT2G23210, AT2G23330, AT2G23360, AT2G23370, AT2G23450, AT2G23520, AT2G23680,
AT2G23700, AT2G23755, AT2G23790, AT2G23830, AT2G23834, AT2G23840, AT2G23860, AT2G23890, AT2G23910, AT2G23940, AT2G23945, AT2G24030, AT2G24080, AT2G24110, AT2G24130, AT2G24160, AT2G24165, AT2G24230, AT2G24255, AT2G24285, AT2G24300, AT2G24340, AT2G24360, AT2G24513, AT2G24645,
AT2G24680, AT2G24683, AT2G24696, AT2G24748, AT2G24755, AT2G24830, AT2G24860, AT2G24960, AT2G25169, AT2G25200, AT2G25270, AT2G25305, AT2G25330, AT2G25355, AT2G25360, AT2G25380, AT2G25480, AT2G25500, AT2G25590, AT2G25610, AT2G25720, AT2G25760, AT2G25790, AT2G25870, AT2G25910,
AT2G25950, AT2G25975, AT2G26030, AT2G26110, AT2G26120, AT2G26240, AT2G26380, AT2G26440, AT2G26490, AT2G26680, AT2G26690, AT2G26780, AT2G26840, AT2G26850, AT2G26860, AT2G26865, AT2G26920, AT2G27060, AT2G27200, AT2G27360, AT2G27430, AT2G27505, AT2G27580, AT2G27610, AT2G27630,
AT2G27740, AT2G27800, AT2G27980, AT2G28060, AT2G28085, AT2G28280, AT2G28320, AT2G28330, AT2G28490, AT2G28540, AT2G28625, AT2G28755, AT2G28770, AT2G28870, AT2G29065, AT2G29070, AT2G29220, AT2G29360, AT2G29500, AT2G29590, AT2G29600, AT2G29610, AT2G29620, AT2G29670, AT2G29810,
AT2G29820, AT2G29830, AT2G30000, AT2G30060, AT2G30100, AT2G30150, AT2G30270, AT2G30310, AT2G30320, AT2G30460, AT2G30480, AT2G30505, AT2G30615, AT2G30690, AT2G30820, AT2G30890, AT2G30984, AT2G31010, AT2G31050, AT2G31141, AT2G31220, AT2G31240, AT2G31290, AT2G31480, AT2G31540,
AT2G31560, AT2G31580, AT2G31620, AT2G31625, AT2G31730, AT2G31800, AT2G31820, AT2G31902, AT2G31920, AT2G31985, AT2G32090, AT2G32140, AT2G32170, AT2G32235, AT2G32280, AT2G32450, AT2G32470, AT2G32630, AT2G32760, AT2G32820, AT2G32870, AT2G32880, AT2G32910, AT2G33000, AT2G33090,
AT2G33160, AT2G33190, AT2G33200, AT2G33205, AT2G33220, AT2G33260, AT2G33280, AT2G33300, AT2G33350, AT2G33360, AT2G33370, AT2G33410, AT2G33420, AT2G33435, AT2G33510, AT2G33793, AT2G34040, AT2G34050, AT2G34185, AT2G34240, AT2G34250, AT2G34270, AT2G34300, AT2G34310, AT2G34355,
AT2G34357, AT2G34370, AT2G34460, AT2G34610, AT2G34670, AT2G34730, AT2G34820, AT2G34840, AT2G34890, AT2G34910, AT2G34930, AT2G35130, AT2G35155, AT2G35170, AT2G35345, AT2G35410, AT2G35460, AT2G35470, AT2G35570, AT2G35590, AT2G35615, AT2G35658, AT2G35742, AT2G35750, AT2G35820,
AT2G35830, AT2G35900, AT2G35920, AT2G35945, AT2G36110, AT2G36220, AT2G36330, AT2G36355, AT2G36370, AT2G36650, AT2G36680, AT2G36810, AT2G36835, AT2G36854, AT2G36940, AT2G37020, AT2G37220, AT2G37240, AT2G37362, AT2G37370, AT2G37400, AT2G37420, AT2G37440, AT2G37585, AT2G37800,
AT2G37890, AT2G37930, AT2G37990, AT2G38010, AT2G38160, AT2G38260, AT2G38520, AT2G38600, AT2G38830, AT2G38970, AT2G39100, AT2G39300, AT2G39415, AT2G39420, AT2G39430, AT2G39580, AT2G39650, AT2G39690, AT2G39710, AT2G39750, AT2G39795, AT2G39855, AT2G39950, AT2G39980, AT2G40095,
AT2G40120, AT2G40290, AT2G40350, AT2G40360, AT2G40400, AT2G40500, AT2G40520, AT2G40560, AT2G40700, AT2G40765, AT2G40780, AT2G41000, AT2G41080, AT2G41160, AT2G41233, AT2G41410, AT2G41415, AT2G41620, AT2G41650, AT2G41800, AT2G41820, AT2G41840, AT2G41910, AT2G41945, AT2G41950,
AT2G42140, AT2G42170, AT2G42247, AT2G42270, AT2G42290, AT2G42320, AT2G42420, AT2G42460, AT2G42480, AT2G42490, AT2G42550, AT2G42650, AT2G42730, AT2G42750, AT2G42860, AT2G42950, AT2G42990, AT2G43090, AT2G43120, AT2G43141, AT2G43160, AT2G43200, AT2G43220, AT2G43340, AT2G43450,
AT2G43465, AT2G43480, AT2G43500, AT2G43560, AT2G43630, AT2G43745, AT2G43850, AT2G43932, AT2G44020, AT2G44130, AT2G44220, AT2G44430, AT2G44510, AT2G44530, AT2G44580, AT2G44581, AT2G44600, AT2G44640, AT2G44670, AT2G44710, AT2G44760, AT2G44770, AT2G44830, AT2G45010, AT2G45060,
AT2G45090, AT2G45180, AT2G45220, AT2G45290, AT2G45340, AT2G45360, AT2G45380, AT2G45530, AT2G45540, AT2G45590, AT2G45720, AT2G45840, AT2G45920, AT2G46375, AT2G46520, AT2G46540, AT2G46550, AT2G46560, AT2G46600, AT2G46735, AT2G46787, AT2G46810, AT2G46850, AT2G46900, AT2G46910,
AT2G46915, AT2G47210, AT2G47330, AT2G47360, AT2G47440, AT2G47485, AT2G47560, AT2G47630, AT2G47720, AT2G47740, AT2G47950, AT2G47960, AT2G48030, AT2G48060, AT2G48075, AT3G01015, AT3G01030, AT3G01060, AT3G01175, AT3G01210, AT3G01319, AT3G01360, AT3G01400, AT3G01410, AT3G01560,
AT3G01580, AT3G01620, AT3G01810, AT3G02010, AT3G02030, AT3G02100, AT3G02200, AT3G02250, AT3G02360, AT3G02400, AT3G02500, AT3G02650, AT3G02690, AT3G02770, AT3G02832, AT3G02840, AT3G02860, AT3G02930, AT3G03060, AT3G03080, AT3G03130, AT3G03140, AT3G03240, AT3G03270, AT3G03290,
AT3G03341, AT3G03400, AT3G03440, AT3G03510, AT3G03550, AT3G03730, AT3G03790, AT3G03855, AT3G04000, AT3G04050, AT3G04160, AT3G04200, AT3G04210, AT3G04220, AT3G04300, AT3G04330, AT3G04410, AT3G04470, AT3G04480, AT3G04490, AT3G04525, AT3G04550, AT3G04650, AT3G04700, AT3G04820,
AT3G04850, AT3G04900, AT3G04930, AT3G04960, AT3G04970, AT3G05180, AT3G05327, AT3G05430, AT3G05470, AT3G05550, AT3G05602, AT3G05640, AT3G05675, AT3G05700, AT3G05835, AT3G05900, AT3G05905, AT3G05990, AT3G06090, AT3G06210, AT3G06220, AT3G06240, AT3G06440, AT3G06470, AT3G06570
